Organism: Mus musculus
Source: CellMarker 2.0
Tissue: Kidney
Condition: normal

Marker genes (1):
- Nt5e (5' nucleotidase, ecto): reported as CD73; experiment (PMID 32454122)

Cell type: Tubulointerstitial cell, Kidney
Papers: Different subpopulations of kidney interstitial cell produce erythropoietin and factors supporting tissue oxygenation in response to hypoxia in vivo. Kidney international 2020 (PMID 32454122)
